Organism: Escherichia coli K-12
Source: Gene Ontology annotations
Aspect: biological process
Evidence codes: IBA biological aspect of ancestor; IMP mutant phenotype

Genes annotated directly (3):
- fucA (L-fuculose-phosphate aldolase): acts upstream of or within, IMP PMID:4928018 | involved in, IBA
- fucK (L-fuculokinase): acts upstream of or within, IMP PMID:4928018
- fucI (L-fucose isomerase): acts upstream of or within, IMP PMID:4928018 | involved in, IBA

GO term: D-arabinose catabolic process
The chemical reactions and pathways resulting in the breakdown of D-arabinose, the D-enantiomer of arabino-pentose.
Identifier: GO:0019571
Synonyms: D-arabinose breakdown; D-arabinose catabolism; D-arabinose degradation
Parent terms: is a arabinose catabolic process
